# spermatogenic failure 83

Organism: Drosophila melanogaster
Source: Alliance of Genome Resources disease annotations
Evidence codes: IEA electronic annotation

A spermatogenic failure characterized by asthenozoospermia and multiple flagella morphological defects due to loss in the inner dynein arms that has material basis in homozygous mutation in the DNALI1 gene on chromosome 1p34.3.

Associated genes (1):
- Dnali1 (Dynein axonemal light intermediate chain 1): implicated via orthology, IEA based on DNALI1 (Hsa)

Identifier: DOID:0070582
Synonyms: SPGF83
Parent terms: is a autosomal recessive disease; is a spermatogenic failure; is a Asthenozoospermia
